# Hypokalemic Periodic Paralysis, Type 2

Organism: Rattus norvegicus
Source: Rat Genome Database disease ontology annotations
Evidence codes: ISO sequence orthology

Genes annotated directly (1):
- Scn4a (sodium voltage-gated channel alpha subunit 4): ISO from CTD; ISO from OMIM; ISO from ClinVar PMID:10534266; 2 more

Identifier: DOID:9001333
Synonyms: HOKPP2
Parent terms: is a hypokalemic periodic paralysis
